Organism: Homo sapiens
Source: LncTarD

Negatively regulated targets (1):
- PRKAA2 (protein kinase AMP-activated catalytic subunit alpha 2): Lung cancer, interact with protein, tumor growth(-); PMID 30741368

Regulator (lncRNA or gene): LCAL1 (lung cancer associated lncRNA 1)
